Kinase: PRKACA (protein kinase cAMP-activated catalytic subunit alpha)
Species: Homo sapiens
Database: KEA3, ARCHS4.coexp library
Content: genes co-expressed with the kinase across public RNA-seq samples

Co-expressed genes (300):
ARHGEF11, MYL2, GNAI2, SUN2, PHC2, ZBTB4, GRINA, APH1A, NOP9, PITPNM1, UBE2M, GANAB, KLHL38, ZBTB47, SYNPO, RAB35, DVL3, GRK2, TSPAN9, FMNL1, JPH2, MAP3K11, CAMTA2, SMYD1, RAB5B,
XPO6, SELENON, CALM3, RPS6KA4, TIMP2, NELFB, MYH9, STAC3, SREBF2, ANAPC2, FBRS, WIZ, ARF3, NFIC, SH3BP5L, OGFR, CTDNEP1, ZNF358, RAD23B, ATN1, SF1, ZC3H7B, RAB1B, PTPA, PACS1,
CHMP4B, OGDH, SCAF1, CBX7, ELK1, MYO18A, NEURL4, CSK, DLST, KLC2, CDC42BPB, IQSEC1, NUCB1, CLPTM1, PPP6R1, MYOM1, ACTN2, SZRD1, TNK2, MOGS, ABTB1, ZNF865, WAS, NFE2L1, MYOM2,
BAG6, MXD4, MAST2, STK11, MAPK8IP3, PIP5K1C, TESK1, RXRB, PNPLA6, LSM14B, DNASE1L1, ZER1, FYCO1, PPP1R12C, BCL9L, ANKRD52, SYPL2, RTN2, STK40, SRRM2, DNAJB2, RXRA, HSPB6, DYSF, NFAM1,
TCAP, ERGIC1, ESRRA, KLF13, MAZ, CAPNS1, CUEDC1, DYNLL2, PXN, EHBP1L1, SBF1, PTPN23, FOXO4, ANXA6, ABHD17A, CPTP, MB, CARM1, UPF1, MAPRE3, HNRNPUL2, SEPTIN9, DNAJC5, PERM1, DCAF15,
PIK3R2, SKI, SMG5, SHISA4, MED25, ATP6V0C, HNRNPUL2-BSCL2, KLF16, KHSRP, TRIM54, LRP10, TRIM8, TLE5, NACC2, CIZ1, SNTA1, MARK2, CPSF7, MYL3, MPRIP, LENG8, INTS1, TNFRSF1A, S100A1, ZNF710,
CENPB, SEMA6C, CNOT3, TMEM259, ZBTB7B, TMEM184B, GNB2, ZDHHC8, MBOAT7, MAP2K2, NDST1, ABR, SCYL1, TBC1D9B, SORBS3, TBKBP1, PNPLA2, MLLT1, ZNF316, PKN1, LDB3, ATP2A2, DNM2, ARAP3, USP19,
RAB5C, PCNX3, COX6A2, LAMP1, MYO9B, PINK1, DGKZ, PACSIN3, ITPK1, MFN2, MEF2D, MAP4, NADK, ZFAND3, TPM2, PLEKHM2, ATXN7L3, SUPT6H, TYK2, ARAP1, SIRPA, PTMS, ZDHHC18, IGF2R, IMPDH1,
CSNK1G2, REXO1, ADD1, KIF1C, MLLT6, EFHD2, SNRNP70, PROB1, ENO3, ARRB2, PGAP6, LASP1, RAPGEF1, STRN4, FAM168B, AKT1S1, MAP3K3, PTP4A3, DAB2IP, KDM5C, HSPB7, BTBD2, RARA, CKMT2, MAPKAPK2,
LRRC14B, SPI1, ACO2, CTIF, GIT1, YBX3, USF2, TNNC1, EEF1A2, MKNK2, GSK3A, VASP, ZYX, XAB2, CTDSP1, PPP3R1, NACC1, DGCR2, HNRNPUL1, MGRN1, INPPL1, ISY1-RAB43, ZSWIM8, TEF, INO80E,
GNB1, YWHAG, PDLIM7, PRKCSH, SLC2A4RG, MINK1, TGFB1, ANXA11, PBX2, FITM1, FHL3, PPP1R18, PLPPR2, ATXN2L, TNNT3, AKT1, U2AF2, FBRSL1, CLUH, MAP7D1, SRL, SBNO2, TFE3, TOM1L2, DAPK3,
DVL1, NCOR2, TLN1, FXYD1, ARHGEF2, FLII, CKM, SDF4, MIB2, CHPF2, GLYR1, PPP1R9B, PRRC2A, ERF, PRR12, ASB10, WDTC1, TAOK2, MGAT4B, ARL8A, ULK1, AP2A1, ZMIZ2, NFIX, GDI1
